Cystinosin (CTNS)
Therapeutic Target Database, clinical trial target

Gene: CTNS
Function: Cystine/H(+) symporter that mediates export of cystine, the oxidized dimer of cysteine, from lysosomes (PubMed:11689434, PubMed:18337546, PubMed:22232659, PubMed:29467429, PubMed:33208952, PubMed:15128704). Plays an important role in melanin synthesis by catalyzing cystine export from melanosomes, possibly by inhibiting pheomelanin synthesis (PubMed:22649030). In addition to cystine export, also acts as a positive regulator of mTORC1 signaling in kidney proximal tubular cells, via interactions with components of the v-ATPase and Ragulator complexes (By similarity). Also involved in small GTPase-regulated vesicle trafficking and lysosomal localization of LAMP2A, independently of cystine transporter activity (By similarity). {ECO:0000250|UniProtKB:P57757, ECO:0000269|PubMed:11689434, ECO:0000269|PubMed:15128704, ECO:0000269|PubMed:18337546, ECO:0000269|PubMed:22232659, ECO:0000269|PubMed:22649030, ECO:0000269|PubMed:29467429, ECO:0000269|PubMed:33208952}.

Drugs by highest clinical status
Clinical trial: AVR-RD-04
